Structure: myocardium
Species: Danio rerio
Database: Alliance of Genome Resources curated wild-type expression
Identifier: ZFA:0001319
Parent terms: is a anatomical entity; is a cardiac muscle; part of heart
Child terms with annotated genes: atrial myocardium (12); trabecular layer (13); ventricular myocardium (22); cardiac muscle cell (34)
Aspect: zebrafish anatomy

Genes expressed here (35):
- nexn (nexilin (F actin binding protein)): (Larval:Protruding-mouth, immunohistochemistry) PMID:19881492
- tbx1 (T-box transcription factor 1): (Hatching:Long-pec, RNA in situ) PMID:23533583
- dpt (dermatopontin): (Adult, RNA in situ) PMID:23266816
- mb (myoglobin): (Adult, immunohistochemistry) PMID:19218513
- nppa (natriuretic peptide A): (Pharyngula:Prim-5, RNA in situ) PMID:26770887; (Adult, RNA in situ) PMID:22984480; 3 more
- spns2 (SPNS lysolipid transporter 2, sphingosine-1-phosphate): (Pharyngula:Prim-5, RNA in situ) PMID:19074308
- slc6a8 (solute carrier family 6 member 8): (Adult, RNA in situ) PMID:20409172
- kdrl (kinase insert domain receptor like): (Pharyngula:Prim-5, RNA in situ) PMID:22119054
- nkx2-5 (NK2 homeobox 5): (Segmentation:20-25 somites, RNA in situ) PMID:23318642
- bmp4 (bone morphogenetic protein 4): (Larval:Protruding-mouth, RNA in situ) PMID:23748970; (Larval:Protruding-mouth, RNA in situ) PMID:18477685; 7 more
- hopx (HOP homeobox): (Hatching:Long-pec, RNA in situ) PMID:12297045
- lama5 (laminin subunit alpha 5): (Pharyngula:Prim-15, RNA in situ) PMID:34568948
- lamb1a (laminin subunit beta 1a): (Pharyngula:Prim-15, RNA in situ) PMID:34568948
- myl7 (myosin, light chain 7, regulatory): (Adult, RNA in situ) PMID:25282101; (Cleavage:16-cell, RNA in situ) PMID:32628938; 55 more
- gja3 (gap junction protein, alpha 3): (Hatching:Pec-fin, RT-PCR) PMID:20675583; (Larval:Protruding-mouth, RT-PCR) PMID:20675583; 3 more
- itga5 (integrin subunit alpha 5): (Pharyngula:Prim-5, RNA in situ) PMID:32628938
- smyd1b (SET and MYND domain containing 1b): (Hatching:Long-pec, RNA in situ) PMID:33958316; (Hatching:Long-pec, RNA in situ) PMID:17048253; 2 more
- vcana (versican a): (Larval:Protruding-mouth, RNA in situ) PMID:23748970; (Hatching:Long-pec, RNA in situ) PMID:30044923
- myh7 (myosin heavy chain 7): (Hatching:Long-pec, RNA in situ) PMID:18347092; (Pharyngula:Prim-15, RNA in situ) PMID:10821756; 2 more
- myh6 (myosin, heavy chain 6, cardiac muscle, alpha): (Segmentation:26+ somites, RNA in situ) PMID:17722983; (Hatching:Long-pec, RNA in situ) PMID:18347092; 2 more
- bmp10l (bone morphogenetic protein 10, like): (Pharyngula:Prim-25, RNA in situ) PMID:23863480
- lamc1 (laminin subunit gamma 1): (Pharyngula:Prim-15, RNA in situ) PMID:34568948
- lmcd1 (LIM and cysteine rich domains 1): (Larval:Protruding-mouth, RNA in situ) PMID:26301497
- lamb2 (laminin subunit beta 2): (Pharyngula:Prim-15, RNA in situ) PMID:34568948
- npnta (nephronectin a): (Pharyngula:High-pec, RNA in situ) PMID:21937601
- sgcd (sarcoglycan, delta (dystrophin-associated glycoprotein)): (Larval:Protruding-mouth, RNA in situ) PMID:16650823; (Hatching:Long-pec, RNA in situ) PMID:16650823; 1 more
- gamt (guanidinoacetate N-methyltransferase): (Adult, RNA in situ) PMID:20409172; (Adult, immunohistochemistry) PMID:20409172
- hey2 (hes related family bHLH transcription factor with YRPW motif 2): (Adult, RNA in situ) PMID:32988975
- nfatc1 (nuclear factor of activated T cells 1): (Pharyngula:Prim-5, RNA in situ) PMID:22119054
- tbx5a (T-box transcription factor 5a): (Pharyngula:Prim-5, RNA in situ) PMID:10821756
- gata4 (GATA binding protein 4): (Pharyngula:Prim-5, RNA in situ) PMID:10821756
- tnnt2a (troponin T type 2a (cardiac)): (Larval:Protruding-mouth, immunohistochemistry) PMID:31796423
- ifi44a7 (interferon induced protein 44a7): (Larval:Days 7-13, RNA in situ)
- tbx2b (T-box transcription factor 2b): (Larval:Protruding-mouth, RNA in situ) PMID:23748970; (Pharyngula:Prim-5, RNA in situ) PMID:19506109
- hspb1 (heat shock protein family B (small) member 1): (Adult, immunohistochemistry) PMID:19238587

Further genes annotated to more specific terms (47):
- hsp90aa1.1 (heat shock protein 90 alpha family class A member 1, tandem duplicate 1)
- cdh2 (cadherin 2, type 1, N-cadherin (neuronal))
- hand2 (heart and neural crest derivatives expressed 2)
- col11a1a (collagen, type XI, alpha 1a)
- cemip2 (cell migration inducing hyaluronidase 2)
- lims1 (LIM zinc finger domain containing 1)
- ilk (integrin linked kinase)
- itgav (integrin subunit alpha V)
- add3a (adducin 3 (gamma) a)
- desma (desmin a)
- plcg1 (phospholipase C, gamma 1)
- fgf8a (fibroblast growth factor 8a)
- mstnb (myostatin b)
- fbxo32 (F-box protein 32)
- itga3b (integrin subunit alpha 3b)
- nkx2.4b (NK2 homeobox 4b)
- tcf21 (transcription factor 21)
- mir101a (microRNA 101a)
- irx1a (iroquois homeobox 1a)
- hspb12 (heat shock protein, alpha-crystallin-related, b12)
- mgp (matrix Gla protein)
- lrrc10 (leucine rich repeat containing 10)
- col11a2 (collagen, type XI, alpha 2)
- tnni1b (troponin I type 1b (skeletal, slow))
- gars1 (glycyl-tRNA synthetase 1)
- dusp6 (dual specificity phosphatase 6)
- bglap (bone gamma-carboxyglutamate protein)
- col2a1a (collagen, type II, alpha 1a)
- nr2f1a (nuclear receptor subfamily 2, group F, member 1a)
- tbx5b (T-box transcription factor 5b)
- hspb7 (heat shock protein family B (small) member 7)
- srfa (serum response factor a)
- crip2 (cysteine rich protein 2)
- mef2ca (myocyte enhancer factor 2ca)
- gja5a (gap junction protein, alpha 5a)
- pkd2 (polycystic kidney disease 2)
- lmna (lamin A)
- meis2b (Meis homeobox 2b)
- nrp2b (neuropilin 2b)
- unc45b (unc-45 myosin chaperone B)
- itgb3b (integrin subunit beta 3b)
- xirp1 (xin actin binding repeat containing 1)
- cpt1b (carnitine palmitoyltransferase 1B (muscle))
- yap1 (Yes1 associated transcriptional regulator)
- alcama (activated leukocyte cell adhesion molecule a)
- hspa5 (heat shock protein family A (Hsp70) member 5)
- stx4 (syntaxin 4)
